# regulation of cell-substrate junction organization

Organism: Sus scrofa
Source: Gene Ontology annotations
Aspect: biological process
Evidence codes: IEA electronic annotation

Any process that modulates the frequency, rate or extent of cell-substrate junction organization.

Genes annotated directly (1):
- LAMTOR2 (late endosomal/lysosomal adaptor, MAPK and MTOR activator 2): involved in, IEA

Further genes annotated to more specific terms (39):
- ABL1 (ABL proto-oncogene 1, non-receptor tyrosine kinase)
- ACTG1 (actin gamma 1)
- APOD (apolipoprotein D)
- ARF6 (ADP ribosylation factor 6)
- CUL5 (cullin 5)
- DAPK3 (death associated protein kinase 3)
- DLC1 (DLC1 Rho GTPase activating protein)
- DMTN (dematin actin binding protein)
- DUSP22 (dual specificity phosphatase 22)
- DUSP3 (dual specificity phosphatase 3)
- EFNA5 (ephrin A5)
- FERMT2 (FERM domain containing kindlin 2)
- GREM1 (gremlin 1, DAN family BMP antagonist)
- HRG (histidine rich glycoprotein)
- IQSEC1 (IQ motif and Sec7 domain ArfGEF 1)
- ITGB1BP1 (integrin subunit beta 1 binding protein 1)
- KDR (kinase insert domain receptor)
- LDB1 (LIM domain binding 1)
- LIMCH1 (LIM and calponin homology domains 1)
- MACF1 (microtubule actin crosslinking factor 1)
- MAPRE2 (microtubule associated protein RP/EB family member 2)
- NRP1 (neuropilin 1)
- OSBPL3 (oxysterol binding protein like 3)
- PAK4 (p21 (RAC1) activated kinase 4)
- PEAK1 (pseudopodium enriched atypical kinase 1)
- PHLDB2 (pleckstrin homology like domain family B member 2)
- PIK3R1 (phosphoinositide-3-kinase regulatory subunit 1)
- PPM1F (protein phosphatase, Mg2+/Mn2+ dependent 1F)
- PRKCA (protein kinase C alpha)
- PTPRJ (protein tyrosine phosphatase receptor type J)
- RAB40C (RAB40C, member RAS oncogene family)
- RHOD (ras homolog family member D)
- RHOU (ras homolog family member U)
- RNF7 (ring finger protein 7)
- TEK (TEK receptor tyrosine kinase)
- THY1 (Thy-1 cell surface antigen)
- TSC1 (TSC complex subunit 1)
- VCL (vinculin)
- VEGFA (vascular endothelial growth factor A)

Identifier: GO:0150116
Parent terms: is a regulation of cellular component organization
Regulates: regulates cell-substrate junction organization
Child terms with annotated genes: regulation of cell-substrate junction assembly (34); regulation of focal adhesion disassembly (7); positive regulation of cell-substrate junction organization (17); negative regulation of cell-substrate junction organization (9)
